Organism: Homo sapiens
Source: Gene Ontology annotations
Aspect: molecular function
Evidence codes: EXP inferred from experiment; IBA biological aspect of ancestor; IDA direct assay; IEA electronic annotation; NAS non-traceable author statement

Genes annotated directly (2):
- MCCC1: contributes to, NAS (part of L-leucine catabolic process) PMID:11170888; NAS (part of L-leucine catabolic process) PMID:11181649; NAS PMID:11401427; IDA PMID:17360195; 2 more | enables, EXP PMID:32561715; IEA
- MCCC2: contributes to, NAS (part of L-leucine catabolic process) PMID:11170888; NAS (part of L-leucine catabolic process) PMID:11181649; IDA PMID:17360195; IBA; 1 more | enables, IEA

Complexes and other annotated entities (1):
- Methylcrotonyl-CoA carboxylase complex: enables, IDA PMID:17360195

GO term: methylcrotonoyl-CoA carboxylase activity
Catalysis of the reaction: 3-methylbut-2-enoyl-CoA + ATP + bicarbonate = trans-3-methylglutaconyl-CoA + ADP + 2 H+ + phosphate.
Identifier: GO:0004485
Synonyms: MCCC activity
Parent terms: is a CoA carboxylase activity
